Organism: Caenorhabditis elegans
Source: WormEnrichr library RNAi Phenotypes WormBase 2018
Set type: genes associated with a phenotype

Genes (27):
xpo-1, scc-3, pold-1, K02F6.7, ZC434.4, pals-11, ZK742.4, pri-1, lag-1, pid-3, ZK742.6, cyk-3, pri-2, sas-5, let-92, sur-6, cdc-25.1, zyg-9, cdk-2, paa-1, div-1, F26E4.2, ZK742.3, cki-1, mel-28,
Y82E9BR.10, K06A5.2

Gene set: cell division variant WBPhenotype:0000746
